Organism: Danio rerio
Source: Alliance of Genome Resources disease annotations
Evidence codes: IEA electronic annotation

Associated genes (1):
- strada (STE20 related adaptor alpha): implicated via orthology, IEA based on STRADA (Hsa)

Disease: polyhydramnios, megalencephaly, and symptomatic epilepsy
A syndrome characterized by polyhydramnios, distinctive craniofacial features, infantile-onset epilepsy, hypotonia, macrocephaly, and global developmental delay that has material basis in homozygous mutation in the STRADA gene on chromosome 17q23.3.
Identifier: DOID:0070511
Synonyms: PMSE; PMSE syndrome; Pretzel syndrome
Parent terms: is a autosomal recessive disease; is a epilepsy; is a syndrome; is a polyhydramnios; is a Macrocephaly; is a Psychomotor Disorders
